Set: Ganglioside GT1b (d18:0/18:0)
Species: Homo sapiens
Database: Harmonizome dataset HMDB Metabolites of Enzymes
Link: http://www.hmdb.ca/metabolites/HMDB11965
Set type: metabolite
Association: protein-metabolite associations by manual literature curation
Measurement: association by literature curation

Genes (39):
- B3GALT5 (beta-1,3-galactosyltransferase 5)
- B3GNT5 (UDP-GlcNAc:betaGal beta-1,3-N-acetylglucosaminyltransferase 5)
- CD1A (CD1a molecule)
- CD1B (CD1b molecule)
- CD1C (CD1c molecule)
- CD1D (CD1d molecule)
- CD1E (CD1e molecule)
- CPTP (ceramide-1-phosphate transfer protein)
- GBA2 (glucosylceramidase beta 2)
- GBGT1 (globoside alpha-1,3-N-acetylgalactosaminyltransferase 1 (FORS blood group))
- GLTP (glycolipid transfer protein)
- GLTPD2 (glycolipid transfer protein domain containing 2)
- GM2A (ganglioside GM2 activator)
- GPAA1 (glycosylphosphatidylinositol anchor attachment 1)
- LBP (lipopolysaccharide binding protein)
- NPC2 (NPC intracellular cholesterol transporter 2)
- PIGA (phosphatidylinositol glycan anchor biosynthesis class A)
- PIGB (phosphatidylinositol glycan anchor biosynthesis class B)
- PIGC (phosphatidylinositol glycan anchor biosynthesis class C)
- PIGF (phosphatidylinositol glycan anchor biosynthesis class F)
- PIGG (phosphatidylinositol glycan anchor biosynthesis class G (EMM blood group))
- PIGH (phosphatidylinositol glycan anchor biosynthesis class H)
- PIGK (phosphatidylinositol glycan anchor biosynthesis class K)
- PIGL (phosphatidylinositol glycan anchor biosynthesis class L)
- PIGM (phosphatidylinositol glycan anchor biosynthesis class M)
- PIGN (phosphatidylinositol glycan anchor biosynthesis class N)
- PIGO (phosphatidylinositol glycan anchor biosynthesis class O)
- PIGP (phosphatidylinositol glycan anchor biosynthesis class P)
- PIGQ (phosphatidylinositol glycan anchor biosynthesis class Q)
- PIGS (phosphatidylinositol glycan anchor biosynthesis class S)
- PIGT (phosphatidylinositol glycan anchor biosynthesis class T)
- PIGU (phosphatidylinositol glycan anchor biosynthesis class U)
- PIGV (phosphatidylinositol glycan anchor biosynthesis class V)
- PIGW (phosphatidylinositol glycan anchor biosynthesis class W)
- PIGX (phosphatidylinositol glycan anchor biosynthesis class X)
- PIGY (phosphatidylinositol glycan anchor biosynthesis class Y)
- PIGZ (phosphatidylinositol glycan anchor biosynthesis class Z (Gwada blood group))
- PLEKHA8 (pleckstrin homology domain containing A8)
- PLEKHA8P1 (pleckstrin homology domain containing A8 pseudogene 1)
